Gene set: Glomerulonephritis, Membranoproliferative
Species: Homo sapiens
Database: Harmonizome dataset CTD Gene-Disease Associations
Link: http://ctdbase.org/detail.go?type=disease&acc=MESH:D015432
Set type: disease
Association: gene-disease associations by manual literature curation
Measurement: association by literature curation

Genes (8):
CFH, TSLP, PON1, ALB, C1QA, TGFB1, IL6, CYP3A4
